# DNA recombination

Organism: Candidozyma auris
Source: Gene Ontology annotations
Aspect: biological process
Evidence codes: IEA electronic annotation

Any process in which a new genotype is formed by reassortment of genes resulting in gene combinations different from those that were present in the parents. In eukaryotes genetic recombination can occur by chromosome assortment, intrachromosomal recombination, or nonreciprocal interchromosomal recombination. Interchromosomal recombination occurs by crossing over. In bacteria it may occur by genetic transformation, conjugation, transduction, or F-duction.

Genes annotated directly: acts upstream of or within, IEA (13):
B9J08_000488, B9J08_000904, B9J08_001644, B9J08_002794, B9J08_003586, B9J08_004044, B9J08_004162, CJI97_000516, CJI97_000922, CJI97_001530, CJI97_002901, CJI97_003659, RAD52

Further genes annotated to more specific terms (25):
B9J08_000355, B9J08_000499, B9J08_000741, B9J08_000907, B9J08_001075, B9J08_001105, B9J08_001501, B9J08_001616, B9J08_002497, B9J08_002521, B9J08_002929, B9J08_003145, B9J08_003535, B9J08_003740, B9J08_003938, B9J08_004166, B9J08_004307, B9J08_004463, B9J08_004568, B9J08_004596, B9J08_004791, B9J08_005310, B9J08_005411, B9J08_005515, RAD51

Identifier: GO:0006310
Parent terms: is a DNA metabolic process
Child terms with annotated genes: recombinational repair (14); DNA strand displacement (1); mitotic recombination (8); homologous recombination (16); DNA strand invasion (1)
